# BNC2 human tf ARCHS4 coexpression

Organism: Homo sapiens
Source: Enrichr library ARCHS4 TFs Coexp
Set type: genes whose expression correlates most with the named gene across public RNA-seq samples
Resource: http://amp.pharm.mssm.edu/archs4

Genes (299):
ABCA9, ABI3BP, AC091493.1, ACKR4, ACTA2, ADAMTS1, ADAMTS12, ADAMTS2, ADAMTS5, ADAMTS6, ADAMTSL1, ALDH1L2, ALPK2, ANKRD40, ANTXR1, ANXA2, ANXA5, AOPEP, ARHGAP28, ARHGAP42, ARID5B, ARSJ, ASPN, ATL3, ATP2B4,
ATP5F1AP1, AXL, BAG2, BANF1P1, BCAT1, BGN, BICC1, C12orf42, C1orf198, C1QTNF3, CALD1, CALHM5, CALU, CAV1, CAVIN1, CCDC80, CCL11, CDC42BPA, CDH11, CDH13, CFL2, CH17-140K24.8, CHP1, CHRM5, CHRNA1,
CHSY3, CIMIP6, CLIC4, CLMP, COL10A1, COL12A1, COL14A1, COL15A1, COL1A1, COL1A2, COL3A1, COL5A1, COL5A2, COL6A3, COL8A1, COLGALT1, COMMD2, CRIM1, CRISPLD2, CRK, CTHRC1, CTSK, CTTN, CYB5R2, CYBRD1,
DAB2, DAZL, DCN, DDAH1, DDR2, DENND2B, DLC1, DMD, DNAJB4, DOCK1, DSEL, DST, EFCAB6, EGLN3P1, ELF2, EML1, EPG5, EPS8, EVC, EYA4, FAM114A1, FANCC, FAP, FBLN5, FBN1,
FBXL7, FBXO32, FBXW11P1, FERMT2, FGF7, FILIP1L, FKBP14, FKBP9, FN1, FNDC3B, FRMD6, FSTL1, GAS1, GFPT2, GLIS1, GLT8D2, GNG12, GPR176, GPX8, GXYLT2, HEATR5A, HEG1, HERC4, HEYL, HMCN2,
HSPA8P9, HSPB2, HTRA1, HYCC1, IFNWP19, IL6ST, IMPDH1P6, ISLR, ITGA11, ITGB1, ITGBL1, ITPRIPL2, KANK2, KDELR3, KIRREL1, LAMA2, LAMA4, LAMB1, LAMC1, LGALS1, LHCGR, LIMA1, LMCD1, LOXL1, LPAR1,
LPP, LRRC17, LSM12, LTBP1, LTBP2, LUM, MACF1, MFAP1P1, MFAP5, MMP2, MSRB3, MTMR9, MTND4P14, MUSK, MXRA5, MXRA8, MYLK, MYOCD, MYOF, NAV2, NAV3, NCKAP1, NID2, NNMT, NOX4,
NRP1, OFD1P6Y, OLFM5P, OLFML2A, OMD, OPN1SW, OR2AT4, OR3A2, OSTC, P4HA2, PALLD, PARVA, PCDH18, PCOLCE, PDE7B, PDGFC, PDGFRA, PDGFRB, PDLIM5, PEAK1, PHACTR2, PHB1P8, PHLDB2, PIWIL2, PKD2,
PLOD2, POSTN, PPFIBP1, PPIC, PPP1R12B, PRICKLE1, PRKG1, PRRX1, PRSS46P, PTGIS, PTPN14, PTPRG, PTPRQ, PXDN, R3HDM2, RAB23, RAI14, RAPH1, RAPSN, RASSF8, RBMS1, RBMS3, RBMXL2, REP15, RHEBP1,
RNF217, ROPN1B, RP11-174O3.3, RP11-311B14.1, RP11-379K17.5, RP11-423F24.3, RP11-428P16.3, RP11-462D18.2, RP11-529A4.4, RP11-656G20.1, RP11-739N20.3, RP11-807C20.2, SAR1A, SEC22B, SEC23A, SEC31A, SEPTIN10, SEPTIN11, SERTM2, SETP2, SFRP4, SGCD, SH3D19, SHISAL1, SLC30A7,
SLC38A2, SLC66A1LP, SLMAP, SMAD2, SNAI2, SNTB2, SNX33, SNX7, SPARC, SPATS2L, SSPN, SSR3, STARD13, STAT2, SULF1, SUSD5, SYNPO2, TAGLN, TBC1D1, TBC1D23, TBX15, TBX5, TEAD1, TGFB3, THBS2,
TIMP1, TJP1, TLN2, TMEM263, TMEM98, TRAM2, TRIM55, TUBB6, TWIST1, TWSG1, UGCG, USO1, VCL, VN1R51P, VN1R87P, VSTM4, WIPI1, WNT5A, WWTR1, Z83313.1, ZNF124, ZNF281, ZNF532, ZNF577
